# histone H4 acetylation (GO:0043967)

Organism: Drosophila melanogaster
Source: FlyEnrichr library GO Biological Process GeneRIF
Set type: genes linked to the term through PubMed papers that mention both

Genes (11):
- msl-1 (male-specific lethal 1)
- Tip60 (Tat interactive protein 60kDa)
- Polr2A (RNA polymerase II subunit A)
- Myc (Myc)
- sima (similar)
- Sin3A (Sin3A)
- HDAC1 (Histone deacetylase 1)
- 192347
- Cdk7 (Cyclin-dependent kinase 7)
- ttk (tramtrack)
- nej (nejire)
